# regulation of cytokine production (GO:0001817)

Organism: Danio rerio
Source: FishEnrichr library GO Biological Process 2018
Set type: genes annotated to a Gene Ontology biological process

Genes (17):
cabz01076234, cabz01076234.2, cd276, csk, hspd1, LOC797620, si:dkey-169i5, si:dkey-192g7, si:dkey-208m12, si:dkey-222p3, si:dkey-71p21, vtcn1, zgc:123297, zgc:153911, zgc:162154, zgc:172120, zgc:194627
